Organism: Bos taurus
Source: Gene Ontology annotations
Aspect: biological process
Evidence codes: IEA electronic annotation; ISS sequence or structural similarity

Genes annotated directly (1):
- XRCC3 (X-ray repair cross complementing 3): involved in, ISS

Genes annotated directly: involved in, IEA (5):
TPR, GEN1, DYNC1LI1, MAD1L1, NDC80

GO term: positive regulation of mitotic cell cycle spindle assembly checkpoint
Any process that increases the rate, frequency, or extent of the mitotic cell cycle spindle assembly checkpoint, a cell cycle checkpoint that delays the metaphase/anaphase transition of a mitotic nuclear division until the spindle is correctly assembled and chromosomes are attached to the spindle.
Identifier: GO:0090267
Parent terms: is a positive regulation of cell cycle process; is a positive regulation of spindle checkpoint; is a regulation of mitotic cell cycle spindle assembly checkpoint
Regulates: positively regulates mitotic spindle assembly checkpoint signaling
